Cell type: Venous cell, Vein
Species: Homo sapiens
Database: CellMarker 2.0
Papers: Single-cell transcriptomics reveals the landscape of intra-tumoral heterogeneity and transcriptional activities of ECs in CC. Molecular therapy. Nucleic acids 2021 (PMID 33996252)
Tissue: Vein
Condition: normal

Marker genes (4):
- EMCN (endomucin): experiment (PMID 33996252)
- FOS (Fos proto-oncogene, AP-1 transcription factor subunit): experiment (PMID 33996252)
- ICAM1 (intercellular adhesion molecule 1): experiment (PMID 33996252)
- LRG1 (leucine rich alpha-2-glycoprotein 1): experiment (PMID 33996252)
